Organism: Homo sapiens
Source: miEAA, miRPathDB GO Biological process mature

microRNAs (4):
hsa-miR-29a-3p, hsa-miR-675-5p, hsa-miR-224-5p, hsa-miR-146a-5p

microRNA set: positive regulation of Rho protein signal transduction
